Organism: Homo sapiens
Source: Harmonizome dataset GO Molecular Function Annotations 2025
Set type: molecular function
Association: gene-molecular function associations from curated gene annotations
Measurement: association by literature curation

Genes (23):
ABL1, ANKS1A, ANKS1B, APP, CBL, CHN1, CRK, EFNA1, EFNA2, EFNA3, EFNA4, EFNA5, EFNB1, EFNB2, EFNB3, FYN, GRB2, LYN, NCK1, PIK3CG, PTPN1, SHC1, SRC

Gene set: ephrin receptor binding
Interacting selectively and non-covalently with an ephrin receptor. (Gene Ontology, GO_0046875)
Link: http://amigo.geneontology.org/amigo/term/GO:0046875
